# TG(22:1(13Z)/24:1(15Z)/18:4(6Z,9Z,12Z,15Z))

Organism: Homo sapiens
Source: Harmonizome dataset HMDB Metabolites of Enzymes
Set type: metabolite
Association: protein-metabolite associations by manual literature curation
Measurement: association by literature curation

Genes (34):
- APOA1 (apolipoprotein A1)
- APOA4 (apolipoprotein A4)
- APOA5 (apolipoprotein A5)
- APOB (apolipoprotein B)
- APOC3 (apolipoprotein C3)
- APOE (apolipoprotein E)
- CD36 (CD36 molecule (CD36 blood group))
- CEL (carboxyl ester lipase)
- CES1 (carboxylesterase 1)
- CETP (cholesteryl ester transfer protein)
- CPT1A (carnitine palmitoyltransferase 1A)
- CPT1B (carnitine palmitoyltransferase 1B)
- CPT2 (carnitine palmitoyltransferase 2)
- DGAT1 (diacylglycerol O-acyltransferase 1)
- DGAT2 (diacylglycerol O-acyltransferase 2)
- LIPA (lipase A, lysosomal acid type)
- LIPC (lipase C, hepatic type)
- LIPE (lipase E, hormone sensitive type)
- LIPF (lipase F, gastric type)
- LIPG (lipase G, endothelial type)
- LPL (lipoprotein lipase)
- MGLL (monoglyceride lipase)
- MOGAT1 (monoacylglycerol O-acyltransferase 1)
- MOGAT2 (monoacylglycerol O-acyltransferase 2)
- MOGAT3 (monoacylglycerol O-acyltransferase 3)
- MTTP (microsomal triglyceride transfer protein)
- P4HB (prolyl 4-hydroxylase subunit beta)
- PLB1 (phospholipase B1)
- PNLIP (pancreatic lipase)
- PNLIPRP1 (pancreatic lipase related protein 1)
- PNLIPRP2 (pancreatic lipase related protein 2 (gene/pseudogene))
- PNPLA3 (patatin like domain 3, 1-acylglycerol-3-phosphate O-acyltransferase)
- PNPLA4 (patatin like domain 4, phospholipase and triacylglycerol lipase)
- SLC27A1 (solute carrier family 27 member 1)

Link: http://www.hmdb.ca/metabolites/HMDB51657
